Organism: Homo sapiens
Source: Orphanet rare diseases and associated genes

Associated genes (1):
- CTSC (cathepsin C): disease-causing germline mutation(s), PMID:10662807

Disease: Haim-Munk syndrome
Haim-Munk syndrome (HMS) is characterized by palmoplantar hyperkeratosis, severe early-onset periodontitis, onychogryposis, pes planus, arachnodactyly and acroosteolysis.
Identifier: ORPHA:2342
Parent terms: is a Malformation syndrome with odontal and/or periodontal component; is a Disorder of lysosomal-related organelles; is a Autosomal recessive disease with diffuse palmoplantar keratoderma as a major feature; is a Genetic malformation syndrome with odontal and/or periodontal component
